quinolinate biosynthetic process
Saccharomyces cerevisiae S288C, Gene Ontology annotations

The chemical reactions and pathways resulting in the formation of quinolinate, the anion of quinolinic acid, also known as 2,3-pyridinedicarboxylic acid.

Identifier: GO:0019805
Synonyms: quinolinate anabolism; quinolinate biosynthesis; quinolinate formation; quinolinate synthesis
Parent terms: is a dicarboxylic acid biosynthetic process; is a quinolinate metabolic process; is a pyridine-containing compound biosynthetic process
Aspect: biological process
Evidence codes: IBA biological aspect of ancestor; IEA electronic annotation

Genes annotated directly (3):
- BNA1 (3-hydroxyanthranilate 3,4-dioxygenase): involved in, IBA; IEA
- BNA4 (kynurenine 3-monooxygenase): involved in, IEA
- BNA5 (kynureninase): involved in, IEA
